TERF1 (telomeric repeat binding factor 1)
Homo sapiens, ChEA3 tissue library, osteoblast

Content: genes co-expressed with the factor in samples of this tissue

Co-expressed genes (300):
PLEKHA1, BAG2, ALDH1L2, DCUN1D1, SBSPON, KMT5B, SCRN3, LRRC37BP1, ATF6, SOS1, PREPL, TMEM168, LANCL1, CPE, LRRC49, ALDH5A1, ATAD1, NCOA7, KBTBD7, FHL1, ZBED3, FAM8A1, DTWD2, PPP4R3B, ZNF260,
RAD17, XPOT, TRAPPC6B, LATS1, CFAP418, NEK1, CLCC1, SENP6, RHOT1, SCAF11, ZNF25, RSF1, RAB18, DBT, CUL3, DPY19L4, ABHD13, KIF3A, PSAT1, DKK2, MIGA1, SOS2, TCEA1, FYTTD1, ODR4,
GPX8, IL1RAP, CALHM5, TRIQK, SEMA5B, ZNF181, KIAA0232, HECTD2, ZFR, CLIP1, RNF103, NDFIP1, RAB3GAP1, SEC63, ATG4C, DPP8, ST6GAL1, ZDHHC17, RAB2B, VPS13A, CCPG1, LMBRD1, PRSS35, RNF19A, RAVER2,
ZMYND11, DPY19L3, NAP1L3, AFF3, EXD2, ANKRD6, FKTN, RGS5, PIGK, TAX1BP1, ZHX1, MMGT1, DNAJB14, CYP4X1, ZMAT3, RPS6KB1, PPP2R5E, AHCYL2, HCFC2, CALCRL, WASL, EIF4E3, RNF170, PLEKHA8, KCNT2,
ETFDH, MYLK4, SLC38A1, SESN3, GSK3B, TBCEL, HEATR5A, TMEM267, GNAQ, ZNF449, APOOL, UBTD2, EMC2, FNBP1, FSTL1, TPD52L1, PDCD4, TMEM106B, PIEZO2, ECM2, TMEM47, SEL1L, MYO6, COL14A1, COG5,
RWDD4, PCDHB4, TRAM1, LIG4, GHR, NEMF, GNPDA2, LPGAT1, AMZ2P1, NCKAP1, ZNF420, BMPR1A, PLCL1, SMYD2, YTHDF3, AASDHPPT, DCUN1D4, CTD-2623N2.3, FBXO3, SERINC1, RAP1GDS1, SLC35A5, ARB2A, PGAP1, CD58,
ZNF770, CAPN7, RBAK, SIKE1, AKT3, PHKB, TTC13, UBE2E2, KLHDC7B, CLOCK, ZNF566, SCN9A, PAFAH1B1, ZNF615, RNF217, METTL14, RIMOC1, SLC30A4, RAB6A, VAMP4, ZNF10, KRAS, C1orf198, PRKACB, ZNF248,
USP25, SENP7, ANKFN1, BMPR2, RP11-266K4.1, CAMSAP2, ARID4B, ABCD3, BBX, SMIM14, AC068279.3, FBXL17, CEP290, BMI1, DAAM1, NHLRC2, UBLCP1, AKTIP, FBXO11, GAB1, DRD1, PABIR1, RC3H2, AGGF1, PJA2,
REEP3, UTP14C, RALGAPB, PLA2G12A, LRP6, SHOC2, UBXN2B, RNF13, LUZP2, GPLD1, SGMS1, RIMS3, FBXL3, ZNF204P, MFAP5, LMBRD2, RP11-611L7.2, MAP7D3, ZNF704, ZNF605, SYBU, ARL6IP5, UBE2H, GSTA4, UBXN4,
TMEM167B, TRPC1, RAB5A, ASNS, PCDHGA2, TET3, MOSPD2, PTP4A1, KCTD16, ZNF134, RP11-30L15.4, ARHGEF37, SECISBP2L, ZC3H12B, GABPA, NKAIN2, CSPP1, KLHL28, ARID4A, RABGAP1, ITIH5, FOXC1, MARCHF7, ZBTB11, IFT74,
BTRC, FBXW11, PIK3C2B, CCDC3, SRGAP2C, OSGIN2, BCLAF3, HYCC2, GALNT1, HCG9P5, ZNF154, ADSS2, DCAF10, PALM, MAP9, RCBTB2, CGGBP1, RCAN2, PPIC, IMPACT, PPM1H, SPAST, CYYR1, NALCN, MCU,
PLCE1, MMAA, MAP4K5, PPM1A, DIXDC1, NAALADL2, SEPTIN14, ZNF655, ZNF197, ATP11B, CLCN3, TSPAN3, AP5M1, ZFYVE16, KRTAP5-2, AC013461.1, EVI5, STX6, MAN1A2, PEAK1, NT5C2, EYA4, ERICH2, LAMA5, DESI2
